Disease: Secondary Trigeminal Neuralgia
Species: Homo sapiens
Database: DisGeNET, all sources
UMLS: C0393787
Class: Disease or Syndrome

Score 0.3 or more (12):
AIF1 CALCA FOS GFAP GRIN1 IL1B PRKCG MAPK1 MAPK3 MAPK8 MAPK9 TNF
